STX1B (Homo sapiens): relations recorded in curated interaction databases

STX1B interacts with ABHD16A (IntAct/BioGRID) [PMID 32296183]; ACBD5 (IntAct/BioGRID) [PMID 32296183]; AQP6 (IntAct/BioGRID) [PMID 32296183]; ARMC1 (IntAct/BioGRID) [PMID 26186194, 28514442, 33961781]; BET1 (IntAct/BioGRID) [PMID 32296183]; DDX39A (BioGRID) [PMID 32393512]; DGUOK (IntAct/BioGRID) [PMID 26186194, 28514442, 33961781]; DISC1 (IntAct) [PMID 31413325]; DNAAF2 (IntAct/BioGRID) [PMID 26186194, 28514442, 33961781]; EBP (IntAct/BioGRID) [PMID 32296183]; ERGIC3 (IntAct/BioGRID) [PMID 32296183]; FAM161B (IntAct/BioGRID) [PMID 32296183]; FAM209A (IntAct/BioGRID) [PMID 32296183]; FAM81A (IntAct/BioGRID) [PMID 32296183]; FBXO28 (IntAct/BioGRID) [PMID 32296183]; FGA (IntAct/BioGRID) [PMID 32296183]; GJA8 (IntAct/BioGRID) [PMID 32296183]; GPM6A (BioGRID) [PMID 33961781]; GPR152 (IntAct/BioGRID) [PMID 32296183]; HAX1 (IntAct/BioGRID) [PMID 26186194, 28514442, 33961781]; HTT (IntAct) [PMID 17500595]; KCNN4 (IntAct/BioGRID) [PMID 32296183]; KIF20A (BioGRID) [PMID 31586073]; MMGT1 (IntAct/BioGRID) [PMID 32296183]; NAPB (IntAct/BioGRID) [PMID 32296183].
STX1B interacts with NUFIP1 (IntAct/BioGRID) [PMID 26186194, 28514442, 33961781]; RNF40 (HPRD) [PMID 12121982]; SNAP23 (IntAct/BioGRID) [PMID 12651853, 26359495]; SNAP25 (IntAct) [PMID 30610939]; SNAP29 (IntAct/BioGRID) [PMID 32296183]; SNAP47 (IntAct/BioGRID) [PMID 32296183]; STX2 (IntAct/BioGRID) [PMID 32296183]; STX4 (IntAct/BioGRID) [PMID 32296183]; STXBP1 (IntAct/BioGRID/HPRD) [PMID 12093152, 31413325]; TMEM167B (IntAct/BioGRID) [PMID 32296183]; TXLNA (IntAct/BioGRID) [PMID 32296183]; UBE2I (BioGRID) [PMID 32296183]; UBE2L6 (HPRD) [PMID 12121982]; UNC13B (BioGRID/HPRD) [PMID 8999968]; VAMP1 (IntAct/BioGRID/HPRD) [PMID 12093152, 32296183]; VAMP2 (IntAct/BioGRID/HPRD) [PMID 12093152, 32296183]; VAMP5 (IntAct/BioGRID) [PMID 32296183]; VAMP8 (HPRD) [PMID 11112705]; VAPB (BioGRID) [PMID 12651853, 24885147].